Organism: Homo sapiens
Source: Enrichr library Rummagene kinases
Set type: gene sets mined from supplementary tables of open-access papers
Resource: https://rummagene.com/

Genes (16):
- ALDOA (aldolase, fructose-bisphosphate A)
- ATP6AP1 (ATPase H+ transporting accessory protein 1)
- ATP6V0C (ATPase H+ transporting V0 subunit c)
- ATP6V1F (ATPase H+ transporting V1 subunit F)
- CTSA (cathepsin A)
- DHCR7 (7-dehydrocholesterol reductase)
- GPI (glucose-6-phosphate isomerase)
- KRT8 (keratin 8)
- MRPS7 (mitochondrial ribosomal protein S7)
- PAFAH1B3 (platelet activating factor acetylhydrolase 1b catalytic subunit 3)
- PFKL (phosphofructokinase, liver type)
- PPP2R1A (protein phosphatase 2 scaffold subunit Aalpha)
- PPP4C (protein phosphatase 4 catalytic subunit)
- RGL2 (ral guanine nucleotide dissociation stimulator like 2)
- TOM1 (target of myb1 membrane trafficking protein)
- YWHAB (tyrosine 3-monooxygenase/tryptophan 5-monooxygenase activation protein beta)

Set: PMC8559462-CAM4-10-7692-s009.xlsx-ST3 CREIGHTON AKT1-ZR751 Enrichment AKT1
Study: PMC8559462
